AG1478
Homo sapiens, Harmonizome dataset LINCS KinomeScan Kinase Inhibitor Targets

Set type: small molecule
Association: kinase-small molecule associations by percent inhibition of kinase by small molecule
Measurement: chemical bioactivity

Genes (18):
- EGFR (epidermal growth factor receptor)
- DDR1 (discoidin domain receptor tyrosine kinase 1)
- SLK (STE20 like kinase)
- ERBB4 (erb-b2 receptor tyrosine kinase 4)
- MKNK2 (MAPK interacting serine/threonine kinase 2)
- MKNK1 (MAPK interacting serine/threonine kinase 1)
- LCK (LCK proto-oncogene, Src family tyrosine kinase)
- IRAK1 (interleukin 1 receptor associated kinase 1)
- HIPK4 (homeodomain interacting protein kinase 4)
- MAP3K3 (mitogen-activated protein kinase kinase kinase 3)
- CHEK2 (checkpoint kinase 2)
- HCK (HCK proto-oncogene, Src family tyrosine kinase)
- RET (ret proto-oncogene)
- BLK (BLK proto-oncogene, Src family tyrosine kinase)
- CIT (citron rho-interacting serine/threonine kinase)
- PIK3C2B (phosphatidylinositol-4-phosphate 3-kinase catalytic subunit type 2 beta)
- SRC (SRC proto-oncogene, non-receptor tyrosine kinase)
- MAPKAPK5 (MAPK activated protein kinase 5)
